# primary intracranial sarcoma, DICER1-mutant

Organism: Homo sapiens
Source: Rat Genome Database disease ontology annotations
Evidence codes: IAGP association of genotype and phenotype

A brain sarcoma that is composed of malignant pleomorphic or spindle neoplastic cells typically demonstrating myogenic and/or chondroid differentiation. Cytoplasmic eosinophilic globules and myxoid stroma formation are usually present. It is associated with mutations in the DICER1 gene.

Genes annotated directly (4):
- NF1 (neurofibromin 1): IAGP from ClinVar PMID:27993330
- DICER1 (dicer 1, ribonuclease III): IAGP from ClinVar PMID:17920623; IAGP from ClinVar PMID:17923214; IAGP from ClinVar PMID:19061226; 4 more
- PDGFRB (platelet derived growth factor receptor beta): IAGP from ClinVar PMID:27993330
- BCORL1 (BCL6 corepressor like 1): IAGP from ClinVar PMID:27993330

Identifier: DOID:0081316
Parent terms: is a brain sarcoma
